# Cappaaa

Organism: Caenorhabditis elegans
Source: WormBase anatomy annotations

Embryonic cell of pedigree Cappaaa.

Genes expressed here (3):
- hcp-3 (Histone H3-like centromeric protein hcp-3): uncertain, WBPaper00005281
- hlh-1 (Myoblast determination protein 1 homolog): WBPaper00001358; WBPaper00002044
- pha-1 (F-box domain-containing protein;FTH domain-containing protein): WBPaper00002047

Identifier: WBbt:0006182
Parent terms: is a body wall muscle cell from C lineage; is a embryonic cell; is a DLL muscle
